Organism: Homo sapiens
Source: Harmonizome dataset COMPARTMENTS Text-mining Protein Localization Evidence Scores
Set type: cellular component
Association: protein-cellular component associations from automated text-mining of biomedical literature
Measurement: association by text-mining

Genes (244):
DDX4, SRA1, PIWIL1, TDRD1, NANOS1, TDRD7, PMS2P1, CHMP2A, TDRD5, STAU1, PIWIL4, NANOS3, BRIX1, GRIP2, BOLL, DAZL, TEF, TDRD9, GYPE, MAEL, SUB1, DHX38, TDRD6, CST7, SRSF10,
ZNF644, MTRR, ENO3, EPG5, TES, EIF4E, NUDT11, DDX19B, EXD2, TDRKH, SLC71A2, GBX1, NSA2, TMEM259, BANK1, NSUN5, TRIM36, ANKRD49, GMCL1, CLP1, GRIA3, DND1, SULT1E1, FADS3, GLI1,
PDE1B, POLR1C, PCDHGA10, DDX25, PRMT5, FANCD2, POC1A, DYRK3, TMEM11, PGM3, TCL1B, UBE2D3, MAGOHB, POLR1H, MAGOH, OLR1, BRSK1, CSN1S1, ALLC, ALG3, MON2, ARL6IP4, AP1G2, LOX, SDHD,
MAGEE1, DCP1A, POP5, TRIM44, BATF2, ADH1A, JPT2, SSPN, CER1, NOL9, FBXO44, PODN, PRG1, CAPN1, SLC25A24, LARGE2, NME1-NME2, MGAM, DDX6, WNT11, RSPH6A, ALDH4A1, PGD, FADS2, FOXG1,
RPLP1, MYB, KRTAP1-3, ELOVL5, LRRC25, ZAR1, MEI1, KIN, FAF2, RBM8A, SYN3, AKTIP, SSR2, GDF11, PPCS, ABI3, DAZ2, GGT2P, DAZ1, KIF13B, KRTAP1-1, BIN2, TPRG1L, SLC50A1, WDR77,
VIT, PIGC, PHLPP1, ANGPTL6, PDCD11, DPEP1, THUMPD1, PDSS1, EPRS1, NOP2, SPEG, FST, PGM1, RSPH4A, SLC1A7, KRT84, RGMB, BIN3, TMC1, POP4, NME2, AXIN2, DDX24, GFRA1, PRM1,
MATK, SPSB1, TNFRSF25, VRK1, CPEB1, FEV, DICER1, DLK1, EIF4G1, TIAL1, CDIPT, XRN1, RTN3, NDST1, BCAT2, PNMA1, ANTXR2, FOXH1, TUBB2A, BCAT1, TECR, A2M, WDR20, CIRBP, FUT4,
MIER1, RPL12, CBS, RRN3, LRP5, AMT, ADH4, MACF1, ACP1, MAST4, MRPL58, MMP10, MAT1A, COMT, ATP5F1B, ELAVL2, HTR2C, DCP2, CASD1, PDS5B, NR6A1, GOT1, NOL3, ADH1B, TUBB,
RAG2, PIK3C2A, MPI, CAT, RHOA, DDX20, ZNF185, LSM4, RPL32, FOXL2, EPGN, GGT1, DEFB1, SLC34A1, CYP2J2, IDH1, GPT, LPIN1, ASNS, MAN2B1, TNP1, RAP1GAP, NBR1, NMS, MPIG6B,
ME3, BICD1, CTSA, SLC3A1, PDCL, ACACB, SMPD1, SRR, RFXANK, CACNA1B, RAG1, TUB, CWC15, ELF3, ERF, WDR5, PRM2, GOT2, TGM4

Gene list: pole plasm
Differentiated cytoplasm associated with a pole (animal, vegetal, anterior, or posterior) of an oocyte, egg or early embryo. (Gene Ontology, GO_0045495)
